Pathway: Beta oxidation of octanoyl-CoA to hexanoyl-CoA
Species: Rattus norvegicus
Database: Reactome, Enrichment Map gene sets
Identifier: R-RNO-77348.1
Note: members projected from human orthologs

Genes (5):
- Hadhb (hydroxyacyl-CoA dehydrogenase trifunctional multienzyme complex subunit beta)
- Hadha (hydroxyacyl-CoA dehydrogenase trifunctional multienzyme complex subunit alpha)
- Echs1 (enoyl-CoA hydratase, short chain 1)
- Hadh (hydroxyacyl-CoA dehydrogenase)
- Acadm (acyl-CoA dehydrogenase medium chain)
